RP11-6O2.4
Homo sapiens, miEAA, NPInter mature

microRNAs (5):
hsa-miR-4644, hsa-miR-151a-3p, hsa-miR-185-3p, hsa-miR-151b, hsa-miR-4306
